# purine nucleobase metabolic process

Organism: Arabidopsis thaliana
Source: Gene Ontology annotations
Aspect: biological process
Evidence codes: IBA biological aspect of ancestor; IEA electronic annotation

The chemical reactions and pathways involving purine nucleobases, one of the two classes of nitrogen-containing ring compounds found in DNA and RNA, which include adenine and guanine.

Genes annotated directly (4):
- ADK1: involved in, IBA
- ADK2 (adenosine kinase 2): involved in, IBA
- AT2G26230 (uricase / urate oxidase / nodulin 35): involved in, IEA
- TTL: involved in, IEA; IBA

Further genes annotated to more specific terms (17):
APT3, APT2, HGPT, XDH2, XDH1, AAH, ALN, ASE2, UGLYAH, ASE1, PUR2, APT5, ASE3, APT4, APT1, PUR5, UAH

Identifier: GO:0006144
Synonyms: purine base metabolic process; purine base metabolism
Parent terms: is a nucleobase metabolic process; is a purine-containing compound metabolic process
Child terms with annotated genes: purine nucleobase catabolic process (6); purine nucleobase biosynthetic process (11); adenine metabolic process (6); guanine metabolic process (1); hypoxanthine metabolic process (1); xanthine metabolic process (2)
